GO term: tRNA methyltransferase activity
Species: Arabidopsis thaliana
Database: Gene Ontology annotations
Description: Catalysis of the transfer of a methyl group from a donor to a nucleoside residue in a tRNA molecule. The methyl group can be transfered to the nucleobase or to the ribose group of the nucleoside.
Identifier: GO:0008175
Parent terms: is a RNA methyltransferase activity; is a catalytic activity, acting on a tRNA
Child terms with annotated genes: tRNA (uridine) methyltransferase activity (2); tRNA (guanine) methyltransferase activity (10); tRNA (adenine) methyltransferase activity (2); tRNA (cytidine) methyltransferase activity (4)
Aspect: molecular function
Evidence codes: IBA biological aspect of ancestor; IDA direct assay; IEA electronic annotation

Genes annotated directly (5):
- AT1G36310 (S-adenosyl-L-methionine-dependent methyltransferases superfamily protein): enables, IDA PMID:21653555; IEA
- AT3G56120 (S-adenosyl-L-methionine-dependent methyltransferases superfamily protein): enables, IBA
- AT4G04670 (Met-10+ like family protein / kelch repeat-containing protein): enables, IBA
- AT4G27340 (Met-10+ like family protein): enables, IBA
- AT5G01230 (S-adenosyl-L-methionine-dependent methyltransferases superfamily protein): enables, IEA

Further genes annotated to more specific terms (14):
AT1G16445 AT2G22400 AT3G02320 AT3G56330 AT4G01880 AT4G17610 AT4G40000 AT5G14600 AT5G15810 AT5G17660 AT5G24840 DNMT2 TRM10 TRM11
